dendritic spine (GO:0043197)
Mus musculus, miEAA, GO Annotations indirect mature

microRNAs (277):
mmu-miR-376c-3p, mmu-miR-1903, mmu-miR-214-3p, mmu-miR-466l-3p, mmu-miR-804, mmu-miR-568, mmu-miR-3471, mmu-miR-1192, mmu-miR-1906, mmu-miR-669o-3p, mmu-miR-130a-3p, mmu-miR-223-3p, mmu-miR-466e-5p, mmu-miR-3092-3p, mmu-miR-216a-5p, mmu-miR-199a-3p, mmu-miR-686, mmu-miR-717, mmu-miR-743a-3p, mmu-miR-139-5p, mmu-miR-148a-3p, mmu-miR-129-2-3p, mmu-miR-129-1-3p, mmu-miR-181a-5p, mmu-miR-669a-5p,
mmu-miR-339-5p, mmu-miR-669b-5p, mmu-miR-574-5p, mmu-miR-335-3p, mmu-miR-743b-5p, mmu-miR-466q, mmu-miR-448-3p, mmu-miR-672-5p, mmu-miR-672-3p, mmu-miR-466f-5p, mmu-miR-5125, mmu-miR-125a-5p, mmu-miR-216b-5p, mmu-miR-1942, mmu-miR-292a-3p, mmu-miR-124-5p, mmu-miR-7b-5p, mmu-miR-1927, mmu-miR-544-5p, mmu-miR-3089-5p, mmu-miR-466l-5p, mmu-miR-7018-3p, mmu-miR-668-3p, mmu-miR-669m-3p, mmu-miR-141-3p,
mmu-miR-759, mmu-miR-764-3p, mmu-miR-19a-3p, mmu-miR-1897-5p, mmu-miR-494-3p, mmu-miR-451a, mmu-miR-211-5p, mmu-miR-3065-5p, mmu-miR-466i-3p, mmu-miR-204-5p, mmu-miR-1306-5p, mmu-miR-1981-5p, mmu-miR-687, mmu-miR-5110, mmu-miR-374b-5p, mmu-miR-27a-3p, mmu-miR-540-5p, mmu-miR-1264-3p, mmu-miR-146a-5p, mmu-miR-5101, mmu-miR-3108-5p, mmu-miR-343, mmu-miR-324-3p, mmu-miR-19b-3p, mmu-miR-369-3p,
mmu-miR-542-3p, mmu-miR-669f-3p, mmu-miR-362-3p, mmu-miR-592-5p, mmu-miR-3082-5p, mmu-miR-467g, mmu-miR-302b-3p, mmu-miR-466d-5p, mmu-miR-325-3p, mmu-miR-301b-3p, mmu-miR-125b-2-3p, mmu-miR-3078-5p, mmu-miR-23a-5p, mmu-miR-7a-5p, mmu-miR-539-5p, mmu-miR-5127, mmu-miR-466p-5p, mmu-miR-33-5p, mmu-miR-301a-3p, mmu-miR-3090-3p, mmu-miR-3097-5p, mmu-miR-1224-5p, mmu-miR-1983, mmu-miR-466k, mmu-miR-3101-5p,
mmu-miR-128-3p, mmu-miR-3572-3p, mmu-miR-760-5p, mmu-miR-495-3p, mmu-miR-509-3p, mmu-miR-3085-3p, mmu-miR-1905, mmu-miR-667-3p, mmu-miR-466o-3p, mmu-miR-30b-5p, mmu-miR-743b-3p, mmu-miR-382-5p, mmu-miR-30e-5p, mmu-miR-546, mmu-miR-3064-5p, mmu-miR-21a-5p, mmu-miR-466a-3p, mmu-miR-412-3p, mmu-miR-28c, mmu-miR-541-5p, mmu-miR-3059-5p, mmu-miR-340-5p, mmu-miR-297b-5p, mmu-miR-1894-5p, mmu-miR-669h-3p,
mmu-miR-5104, mmu-miR-664-3p, mmu-miR-802-5p, mmu-miR-377-3p, mmu-miR-133a-3p, mmu-miR-342-3p, mmu-miR-1187, mmu-miR-344e-3p, mmu-miR-674-5p, mmu-miR-466i-5p, mmu-miR-150-5p, mmu-miR-669i, mmu-miR-344f-5p, mmu-miR-764-5p, mmu-miR-471-3p, mmu-miR-3470b, mmu-miR-18a-5p, mmu-miR-188-5p, mmu-miR-345-3p, mmu-miR-669a-3p, mmu-miR-105, mmu-miR-3473c, mmu-miR-297c-5p, mmu-miR-882, mmu-miR-302d-3p,
mmu-miR-3473a, mmu-miR-130b-3p, mmu-miR-217-5p, mmu-miR-218-5p, mmu-miR-365-3p, mmu-miR-742-3p, mmu-miR-411-5p, mmu-miR-3470a, mmu-miR-741-3p, mmu-miR-872-5p, mmu-miR-3110-5p, mmu-miR-3106-5p, mmu-let-7b-5p, mmu-miR-24-3p, mmu-miR-149-5p, mmu-miR-3097-3p, mmu-miR-144-3p, mmu-miR-136-5p, mmu-miR-146b-5p, mmu-miR-2136, mmu-miR-190a-5p, mmu-miR-669j, mmu-miR-1195, mmu-miR-291a-3p, mmu-miR-148b-3p,
mmu-miR-1958, mmu-miR-152-3p, mmu-miR-499-5p, mmu-miR-547-3p, mmu-miR-5113, mmu-miR-1843b-5p, mmu-miR-30d-5p, mmu-miR-1955-3p, mmu-miR-323-3p, mmu-miR-486a-5p, mmu-miR-290a-3p, mmu-miR-467f, mmu-miR-466h-5p, mmu-miR-362-5p, mmu-miR-466f-3p, mmu-miR-30a-5p, mmu-miR-3100-3p, mmu-miR-344-3p, mmu-miR-200a-3p, mmu-miR-669m-5p, mmu-miR-28b, mmu-miR-669p-5p, mmu-miR-673-5p, mmu-miR-694, mmu-miR-363-5p,
mmu-miR-5130, mmu-miR-9-5p, mmu-miR-590-5p, mmu-miR-425-5p, mmu-miR-294-3p, mmu-miR-1896, mmu-miR-1971, mmu-miR-31-5p, mmu-miR-330-5p, mmu-miR-669n, mmu-miR-696, mmu-miR-410-3p, mmu-miR-26b-5p, mmu-miR-295-3p, mmu-miR-185-5p, mmu-miR-466d-3p, mmu-miR-466n-5p, mmu-miR-876-5p, mmu-miR-155-3p, mmu-miR-5135, mmu-miR-155-5p, mmu-miR-669k-3p, mmu-miR-129-5p, mmu-miR-692, mmu-miR-1188-5p,
mmu-miR-669a-3-3p, mmu-miR-665-3p, mmu-miR-344d-3p, mmu-miR-466a-5p, mmu-miR-3473d, mmu-miR-7023-3p, mmu-miR-669c-3p, mmu-miR-709, mmu-miR-1194, mmu-miR-758-3p, mmu-miR-488-3p, mmu-miR-7068-3p, mmu-miR-467a-5p, mmu-miR-1894-3p, mmu-miR-15a-5p, mmu-miR-297a-5p, mmu-miR-8103, mmu-miR-20a-5p, mmu-miR-881-3p, mmu-miR-124-3p, mmu-miR-466m-5p, mmu-miR-384-5p, mmu-miR-669l-5p, mmu-miR-374c-5p, mmu-miR-199b-3p,
mmu-miR-297b-3p, mmu-miR-503-5p, mmu-miR-509-5p, mmu-miR-27b-3p, mmu-miR-378a-3p, mmu-miR-669g, mmu-miR-34b-5p, mmu-miR-466m-3p, mmu-miR-1954, mmu-miR-26a-5p, mmu-miR-125b-5p, mmu-miR-3087-3p, mmu-miR-17-5p, mmu-miR-30c-5p, mmu-miR-669f-5p, mmu-miR-22-5p, mmu-miR-205-5p, mmu-miR-466n-3p, mmu-miR-329-3p, mmu-miR-1843a-5p, mmu-miR-3071-5p, mmu-miR-302a-3p, mmu-miR-712-5p, mmu-miR-3057-5p, mmu-miR-466j,
mmu-miR-466e-3p, mmu-miR-1a-3p
